Anethole trithione
Homo sapiens, DSigDB

Evidence: PubChem bioassay activity

Targets (7):
- AR (androgen receptor): Ratio Potency (uM) 21.3138 uM; Potency 23.9145 uM
- TDP1 (tyrosyl-DNA phosphodiesterase 1): Potency 18.8375 uM
- HSPB1 (heat shock protein family B (small) member 1): Ratio Potency (uM) 31.0147 uM
- AHR (aryl hydrocarbon receptor): Potency 29.8493 uM
- NR3C1 (nuclear receptor subfamily 3 group C member 1)
- VDR (vitamin D receptor): Potency 39.8107 uM
- NFE2L2 (NFE2 like bZIP transcription factor 2): Potency 13.3322 uM; Ratio Potency (uM) 14.1221 uM
